Disease: cardiofaciocutaneous syndrome 1
Species: Rattus norvegicus
Database: Alliance of Genome Resources disease annotations
Description: A cardiofaciocutaneous syndrome that has material basis in heterozygous mutation in the BRAF gene on chromosome 7q34.
Identifier: DOID:0111460
Synonyms: CFC1
Parent terms: is a autosomal dominant disease; is a cardiofaciocutaneous syndrome
Evidence codes: IEA electronic annotation

Associated genes (1):
- Braf (B-Raf proto-oncogene, serine/threonine kinase): implicated via orthology, IEA based on BRAF (Hsa)
